blindness
Drosophila melanogaster, Alliance of Genome Resources disease annotations

An eye disease characterized by a lack or loss of vision.

Identifier: DOID:1432
Synonyms: acquired blindness; amauroses; amaurosis; complete blindness; hysterical blindness; legal blindness
Parent terms: is a eye disease; is a Vision Disorders
Child terms with annotated genes: Norrie disease (1); color blindness (5); Deaf-Blind Disorders (21)
Evidence codes: IEA electronic annotation

Associated genes (12):
- bib (big brain): implicated via orthology, IEA based on AQP4 (Hsa)
- CG12531 (uncharacterized protein): implicated via orthology, IEA based on Slc7a14 (Mmu)
- CG13551 (uncharacterized protein): implicated via orthology, IEA based on atp5if1a (Dre)
- CG1847 (uncharacterized protein): implicated via orthology, IEA based on AIPL1 (Hsa)
- Drip (drip): implicated via orthology, IEA based on AQP4 (Hsa)
- Eglp1 (Entomoglyceroporin 1): implicated via orthology, IEA based on AQP4 (Hsa)
- Eglp2 (Entomoglyceroporin 2): implicated via orthology, IEA based on AQP4 (Hsa)
- Eglp4 (Entomoglyceroporin 4): implicated via orthology, IEA based on AQP4 (Hsa)
- Myo10A (Myosin 10A): implicated via orthology, IEA based on Myo15a (Rno)
- sws (swiss cheese): implicated, CEA (sws<1>) PMID:25574898; CEA (P{TRiP.JF03428}unspecified) PMID:25574898
- Vsx1 (Visual system homeobox 1): implicated via orthology, IEA based on VSX2 (Hsa)
- Vsx2 (Visual system homeobox 2): implicated via orthology, IEA based on VSX2 (Hsa)

Further genes annotated to more specific terms (27):
CG5921, Pde6, Tim8, Cisd2, CG42302, CngA, Galphai, CngB, ck, HisRS, CG2246, Cad87A, Cad88C, CG34132, CG1103, Ptx1, Tim13, dysc, Atf6, Ndae1, Cib2, Cad99C, wfs1, Sans, mt:ND1,
fz4, Prps
